# GO0021795 cerebral cortex cell migration

Organism: Mus musculus
Source: miEAA, miRWalk GO mature

microRNAs (5):
mmu-miR-26a-5p, mmu-miR-30a-5p, mmu-miR-425-5p, mmu-miR-758-3p, mmu-miR-9-5p
